CENPT (centromere protein T)
Homo sapiens, ChEA3 tissue library, ovary

Content: genes co-expressed with the factor in samples of this tissue

Co-expressed genes (300):
PDLIM7, DAPK3, RUSC2, HIP1R, VAC14, SGTA, RP11-392E22.5, SAFB2, RP13-104F24.3, EVI5L, CARD10, NCLN, SLC26A6, NPPA, POLE, CPT1B, EDC4, RABL6, CDK10, AFG3L1P, SH3GLB2, THOP1, STARD3, MXD3, DDX11,
SPINDOC, SNRNP70, FANCA, CD70, CTB-50L17.10, DDX39B, RIPOR1, NPRL3, CYP4F33P, TAF6L, BSG, MBD3, TAF1C, RECQL4, TRMU, LMNB2, CSNK1G2, CDC25B, UBE2M, ZMYND19, SART1, CLASRP, LIG1, COX5BP2, TRIM74,
CCAR2, RP11-250H24.2, KIFC3, GOLGA8A, LMF2, KIF18B, HAPLN4, MAP2K2, NUDC, SLC27A4, HGS, DGCR8, TUBG1, RPS6KA4, HK1, PHF1, E2F4, UBTF, GPAT4, PUS1, FBXL6, PKN3, MCM5, DGKD, LONP1,
TEDC2, PKMYT1, NMT1, NPIPB3, NCAPH2, ACOT7, SCAMP4, PMPCA, SH3GL1, MAP6D1, DDX54, SGSM2, POLD1, MAPK11, KIAA0930, DHX38, SRRT, MAST2, SF3A2, TMEM259, CYTH2, BMP1, PPP6R2, ARFGAP1, FAM50A,
ARHGDIA, VPS18, KLHL17, TSPAN4, NAA40, PPAN, KLF16, RANBP10, FAM156B, BOP1, DOT1L, DAZAP1, HRAS, FSD1, CDA, PSMC3IP, GRN, SIRT6, MTFP1, MAP7D1, FLII, RRP1, ARHGEF4, XRCC3, FAM229A,
PAXX, SORBS3, FADS3, LRRC45, RBM19, DMPK, TMEM161A, MICAL1, PTDSS2, HCFC1R1, RBM14, CNTROB, STUB1, AACSP1, SLC7A6OS, ACTN4, RP11-1072C15.7, HSF4, FSTL3, TONSL, AP3D1, VARS2, TROAP, MED22, EIF2B1,
MAP2K7, MSH5-SAPCD1, STRN4, TRAF2, BCKDK, CCDC124, RING1, ATAD3A, VPS4A, EWSR1, ABHD17A, AC255361.1, TELO2, CHMP1A, NDOR1, FBF1, C8orf58, ADCY6, PSEN2, DOHH, COG4, PLCG1, ESPL1, PGP, NRM,
SCYL1, PPP1R9B, SAFB, DDX41, ARFIP2, SGSM3, COL7A1, RP11-161H23.8, CD320, CHST14, SPNS1, TEDC1, MYO18A, ENKD1, INPP5E, MAD2L2, MAP3K14, ANAPC2, KATNB1, TRABD, SHISAL1, PRR14, GFER, TOR2A, DNMT1,
PRKCSH, CAPN10, KIF22, ZC3H18, PDF, GEMIN4, NLE1, SLC12A4, POLR3H, CEP131, TIMM44, TCF3, RTEL1, E2F1, GPR137, PLK1, FUS, RP11-807H22.6, RNF126, CDC37, RANGAP1, FPGS, ASB13, KLC1, EGFL7,
ZDHHC8, BRICD5, RCE1, FBXW5, PPP1R18, ZBTB17, NEURL4, VN1R37P, REXO4, KLHDC4, MRPL12, RP11-274B21.3, NDUFA10, FAM193B, GAMT, ATG4B, IKBKG, GTSE1, HOXB6, FLYWCH1, RPS23P3, TMEM89, MAP4K2, BOK, CAVIN3,
LUC7L, MLLT1, ACAP3, CDK5RAP3, MTG1, DUS3L, CENPO, NOC2L, TCF25, EHBP1L1, CDT1, INTS11, CHST2, POLG, WDR5, SNF8, KLC2, TRIM65, AC093838.4, KCTD5, DNM2, FANCG, CH507-42P11.2, REXO1, CAMK2G,
PRR22, FHOD1, PAQR4, SIGMAR1, AL590762.7, PSMC5, RAB35, PAPLN, SNTA1, DYNC2I2, SNAPC2, BCAR1, TYMS, SLC4A2, PHRF1, TNFSF9, CHAF1A, INO80E, CACTIN, GIT1, RELA, C19orf18, GNA11, CDAN1, PTBP1
